globoside biosynthetic process
Macaca mulatta, Gene Ontology annotations

The chemical reactions and pathways resulting in the formation of gobliosides that begins with the synthesis of a tetrasaccharide core GalNAc-beta-1,3-Gal-alpha-1,4-Gal-beta-1,4-Glc-ceramide. This core can be further elongated with the sequential addition of various carbohydrate units.

Identifier: GO:0001576
Synonyms: globo-series glycosphingolipid biosynthesis; globoside anabolism; globoside biosynthesis; globoside formation; globoside synthesis
Parent terms: is a globoside metabolic process; is a glycosphingolipid biosynthetic process
Aspect: biological process
Evidence codes: IEA electronic annotation

Genes annotated directly (2):
- PLEKHA8 (pleckstrin homology domain containing A8): involved in, IEA
- ST3GAL2 (ST3 beta-galactoside alpha-2,3-sialyltransferase 2): involved in, IEA
